microRNA set: hydroxylysine kinase activity (GO:0047992)
Species: Mus musculus
Database: miEAA, GO Annotations indirect mature

microRNAs (4):
- mmu-miR-3110-5p
- mmu-miR-495-3p
- mmu-miR-1192
- mmu-miR-5125
